# Meier-Gorlin syndrome 10

Organism: Xenopus tropicalis
Source: Alliance of Genome Resources disease annotations
Evidence codes: IEA electronic annotation

A Meier-Gorlin syndrome that is characterized by intrauterine growth retardation, short stature with proportionate microcephaly, microtia, and absent or hypoplastic patellae and that has material basis in homozygous mutation in the DONSON gene on chromosome 21q22.

Associated genes (1):
- donson (downstream neighbor of SON): implicated via orthology, IEA based on DONSON (Hsa)

Identifier: DOID:0051070
Parent terms: is a autosomal recessive disease; is a Meier-Gorlin syndrome
